Relations of Homo sapiens SH3PXD2A in curated interaction databases, through Pathway Commons

SH3PXD2A interacts with ADAM12 (IntAct) [PMID 25825872]; ADAM15 (IntAct/BioGRID) [PMID 16374509, 18296648, 25825872]; ADAM19 (IntAct/BioGRID) [PMID 25825872, 33961781]; AFAP1L2 (BioGRID) [PMID 26446840]; AFDN (IntAct/BioGRID) [PMID 27173435]; AGAP1 (IntAct/BioGRID) [PMID 27173435]; ANKRD34A (IntAct/BioGRID) [PMID 27173435]; CAMSAP2 (IntAct/BioGRID) [PMID 27173435]; CBY1 (IntAct/BioGRID) [PMID 27173435]; CDC25B (IntAct/BioGRID) [PMID 27173435]; CDC25C (IntAct/BioGRID) [PMID 27173435]; CDC42 (BioGRID) [PMID 31871319]; CDK16 (IntAct/BioGRID) [PMID 27173435]; CGN (IntAct/BioGRID) [PMID 27173435]; CHEK1 (IntAct/BioGRID) [PMID 27173435]; CTTN (BioGRID) [PMID 12672817]; DCLK1 (IntAct/BioGRID) [PMID 27173435]; DENND1A (IntAct/BioGRID) [PMID 27173435]; DENND4A (IntAct/BioGRID) [PMID 27173435]; DENND4C (IntAct/BioGRID) [PMID 27173435]; DEPDC1B (IntAct/BioGRID) [PMID 27173435]; ECPAS (BioGRID) [PMID 26496610]; EDC3 (IntAct/BioGRID) [PMID 27173435]; EIF4E2 (IntAct/BioGRID) [PMID 27173435]; ELAVL1 (BioGRID) [PMID 19322201].
SH3PXD2A interacts with EZH2 (BioGRID) [PMID 36517590]; FAM110A (IntAct/BioGRID) [PMID 27173435]; FAM110B (IntAct/BioGRID) [PMID 27173435]; FAM53C (IntAct/BioGRID) [PMID 27173435]; FASLG (IntAct/BioGRID) [PMID 19807924]; FGD1 (IntAct/BioGRID) [PMID 26496610, 32203420, 33961781]; FNBP1L (BioGRID) [PMID 33961781]; GAB2 (IntAct/BioGRID) [PMID 27173435]; GIGYF1 (IntAct/BioGRID) [PMID 27173435]; GIGYF2 (IntAct/BioGRID) [PMID 27173435]; GRB2 (IntAct/BioGRID) [PMID 21706016]; HDAC4 (IntAct/BioGRID) [PMID 27173435]; HDAC7 (IntAct/BioGRID) [PMID 27173435]; HECTD1 (BioGRID) [PMID 33711283]; HNRNPH1 (BioGRID) [PMID 26760575]; HNRNPL (BioGRID) [PMID 28611215]; INPP5E (IntAct/BioGRID) [PMID 27173435]; KCTD3 (IntAct/BioGRID) [PMID 27173435]; KHDRBS1 (BioGRID) [PMID 22745667]; KIF13B (IntAct/BioGRID) [PMID 27173435]; KIF1B (IntAct/BioGRID) [PMID 27173435]; KIF1C (IntAct/BioGRID) [PMID 27173435]; KSR1 (IntAct/BioGRID) [PMID 27173435]; LARP1 (IntAct/BioGRID) [PMID 27173435]; LIMA1 (IntAct/BioGRID) [PMID 27173435].
SH3PXD2A interacts with LPIN3 (IntAct/BioGRID) [PMID 27173435]; LRFN1 (IntAct/BioGRID) [PMID 27173435]; MAGI1 (IntAct/BioGRID) [PMID 27173435]; MAP3K21 (IntAct/BioGRID) [PMID 27173435]; MAPKAP1 (IntAct/BioGRID) [PMID 27173435]; MARK1 (BioGRID) [PMID 36736316]; MARK2 (BioGRID) [PMID 36736316]; MARK3 (BioGRID) [PMID 36736316]; MAST3 (IntAct/BioGRID) [PMID 27173435]; MED28 (IntAct) [PMID 16964398]; MELK (IntAct/BioGRID) [PMID 27173435]; MIB1 (BioGRID) [PMID 33961781]; NADK (IntAct/BioGRID) [PMID 27173435]; NAV1 (IntAct/BioGRID) [PMID 27173435]; NEK4 (IntAct/BioGRID) [PMID 25798074]; NF1 (IntAct/BioGRID) [PMID 27173435]; NTRK1 (BioGRID) [PMID 25921289]; OSBPL6 (IntAct/BioGRID) [PMID 27173435]; PAK2 (IntAct) [PMID 16374509]; PHKG2 (BioGRID) [PMID 36736316]; PHLDB2 (IntAct/BioGRID) [PMID 27173435]; PLEKHA5 (IntAct/BioGRID) [PMID 27173435]; PLEKHA7 (IntAct/BioGRID) [PMID 27173435]; PPM1H (IntAct/BioGRID) [PMID 27173435]; PRKAA1 (BioGRID) [PMID 36736316].
SH3PXD2A interacts with PRKAA2 (IntAct/BioGRID) [PMID 20562859, 36736316]; PRKAB2 (IntAct/BioGRID) [PMID 20562859]; PRSS12 (BioGRID) [PMID 26496610]; PTPN13 (IntAct/BioGRID) [PMID 27173435]; PTPN14 (IntAct/BioGRID) [PMID 27173435]; RAB11FIP2 (IntAct/BioGRID) [PMID 27173435]; RAB3IP (IntAct/BioGRID) [PMID 27173435]; RALGPS2 (IntAct/BioGRID) [PMID 27173435]; RASAL2 (IntAct/BioGRID) [PMID 27173435]; RIN3 (IntAct/BioGRID) [PMID 32552912]; RPN2 (BioGRID) [PMID 36168628]; RPTOR (IntAct/BioGRID) [PMID 27173435]; RTKN (IntAct/BioGRID) [PMID 27173435]; RTN4 (BioGRID) [PMID 26186194, 33961781]; SFN (IntAct/BioGRID) [PMID 36931259]; SH3BP4 (IntAct/BioGRID) [PMID 27173435]; SH3RF3 (IntAct/BioGRID) [PMID 27173435]; SIPA1L1 (IntAct/BioGRID) [PMID 27173435]; SOS1 (IntAct) [PMID 19464300]; SRC (BioGRID) [PMID 26446840]; SRGAP2 (IntAct/BioGRID) [PMID 27173435]; SRSF12 (IntAct/BioGRID) [PMID 27173435]; STARD13 (IntAct/BioGRID) [PMID 27173435]; STAU1 (BioGRID) [PMID 36232890]; STK38L (IntAct) [PMID 30108113].
SH3PXD2A interacts with SVIL (BioGRID) [PMID 20309963]; SYDE1 (IntAct/BioGRID) [PMID 27173435]; TANC2 (IntAct/BioGRID) [PMID 27173435]; TBC1D25 (IntAct/BioGRID) [PMID 27173435]; TESK2 (IntAct/BioGRID) [PMID 27173435]; TIAM1 (IntAct/BioGRID) [PMID 27173435]; TRAF6 (BioGRID) [PMID 27507811]; TRIM25 (BioGRID) [PMID 29117863]; USP21 (IntAct/BioGRID) [PMID 27173435]; VIRMA (BioGRID) [PMID 29507755]; YWHAB (IntAct/BioGRID) [PMID 24255178, 28514442, 33961781, 35271311, 36931259]; YWHAE (IntAct/BioGRID) [PMID 35271311, 36931259]; YWHAG (IntAct/BioGRID) [PMID 28514442, 33961781, 35271311, 36931259]; YWHAH (IntAct/BioGRID) [PMID 28514442, 33961781, 35271311, 36931259]; YWHAQ (IntAct/BioGRID) [PMID 28514442, 33961781, 35271311, 36931259]; YWHAZ (IntAct/BioGRID) [PMID 28514442, 33961781, 35271311, 36931259]; ZBTB21 (IntAct/BioGRID) [PMID 27173435]; ZNF638 (IntAct/BioGRID) [PMID 27173435]; ZNF764 (IntAct/BioGRID) [PMID 28514442, 33961781]; ZRANB1 (BioGRID) [PMID 35944360].